PMC10845928__F2
Homo sapiens, Harmonizome dataset PFOCR Pathway Figure Associations 2024

Ferroptosis in CSCs (Pathway Figure Optical Character Recognition, )

Study: PMC10845928
Link: https://pfocr.wikipathways.org/figures/PMC10845928__F2.html
Set type: pathway
Association: protein-pathway associations extracted from figures in published literature
Measurement: association by literature curation

Genes (8):
CXCL2, FTL, STEAP1, GPX4, SLC3A2, HNRNPA1, CXCR4, SLC7A11
